Organism: Drosophila melanogaster
Source: Alliance of Genome Resources disease annotations
Evidence codes: IEA electronic annotation

Associated genes (8):
- CG15537 (uncharacterized protein): implicated via orthology, IEA based on CRHBP (Hsa)
- 5-HT1A (5-hydroxytryptamine (serotonin) receptor 1A): implicated via orthology, IEA based on HTR1B (Hsa); IEA based on HTR1A (Hsa)
- vn (vein): implicated via orthology, IEA based on NRG1 (Hsa)
- Cam (Calmodulin): marker via orthology, IEA based on CALM2 (Hsa)
- SerT (Serotonin transporter): implicated via orthology, IEA based on SLC6A4 (Hsa)
- Octalpha2R (alpha2-adrenergic-like octopamine receptor): implicated via orthology, IEA based on ADRA2A (Hsa)
- Sema2a (Semaphorin 2a): marker via orthology, IEA based on SEMA3B (Hsa)
- 5-HT1B (5-hydroxytryptamine (serotonin) receptor 1B): implicated via orthology, IEA based on HTR1A (Hsa); IEA based on HTR1B (Hsa)

Further genes annotated to more specific terms (203):
5-HT2B, 5-HT7, aay, AcCoAS, Ace, Akap200, Akt, Aldh, amd, amn, amon, Apc, Apc2, Appl, Arc42, Arf6, aru, Ask1, AstA-R1, AstA-R2, AstC-R2, Atpalpha, Bap111, Bap170, Bap55,
Bap60, BBS1, Brd7-9, brm, bsk, Cat, CatB, Cbp53E, ccb, Cdc5, cex, CG12069, CG4860, CG5112, CG5191, CG6927, CG7900, CG7910, CG8839, CG8916, Clic, Clk, conv, CrebB, CtBP,
CtsL1, Cyp12a4, Cyp12a5, Cyp12b2, Cyp12c1, Cyp12d1-d, Cyp12d1-p, Cyp12e1, Cyp301a1, Cyp303a1, Cyp304a1, Cyp305a1, Cyp49a1, D, d4, DAT, Dcp-1, Ddc, Decay, Dh44-R1, Dh44-R2, Dop1R1, Dop1R2, Dop2R, DopEcR,
Drice, Dsp1, e(y)3, Eaat2, Efa6, Egfr, Ercc1, Fas2, Fdh, Fkbp59, Fmr1, Fpps, frtz, GABA-B-R1, GABA-B-R2, Gad1, gb, Gbs-70E, glob1, GluRIA, GluRIB, Gprk2, Grd, GstO1, hang,
HDAC1, homer, hppy, ics, inaC, inaE, Irk1, JMJD7, Jwa, kay, Kdm3, Kdm4B, Kdm5, Ku80, Lcch3, ldd, LRP1, mAChR-A, Mcm5, mir-310, mir-313, mir-6-1, mir-6-2, mir-6-3, Mondo,
mor, N, nAChRalpha1, nAChRalpha2, nAChRalpha3, nAChRalpha4, nAChRbeta1, nAChRbeta2, nan, Nct, ND-49, ND-49L, nej, Nmdar1, Nmdar2, NO66, NPF, NPFR, osa, Pdk1, Pep, per, pHCl-2, phtm, Pi3K92E,
Pka-C1, Pka-C2, Pkc98E, ple, polybromo, Rab3, Rab3-GEF, Rac1, Rbfox1, Ref1, rho, RhoGAP18B, rl, Rm62, Rop, RpL18A, rsh, rut, RyR, S, sca, SecCl, sens, Shmt, shps,
SiaT, Sirt1, SK, slo, sNPF-R, Sod1, Sod3, spi, SREBP, Srrm234, ssh, Su(H), tay, Tbh, Tehao, timeout, Tl, Toll-9, Tollo, Trhn, TrpA1, tsr, unc-13, unc79, Utx,
vap, VGAT, Vmat

Disease: substance abuse
A substance-related disorder that involves a maladaptive pattern of substance use leading to significant impairment in functioning.
Identifier: DOID:302
Synonyms: substance abuses
Parent terms: is a substance-related disorder
Child terms with annotated genes: opioid abuse (10); alcohol use disorder (189); amphetamine abuse (21); cocaine abuse (29); cannabis abuse (6)
